Organism: Homo sapiens
Source: Enrichr library Azimuth 2023
Set type: marker genes of a cell type
Resource: https://azimuth.hubmapconsortium.org/

Genes (9):
- ARPC3 (actin related protein 2/3 complex subunit 3)
- CD52 (CD52 molecule)
- EEF1A1 (eukaryotic translation elongation factor 1 alpha 1)
- FEZF1 (FEZ family zinc finger 1)
- HLA-DPB1 (major histocompatibility complex, class II, DP beta 1)
- HLA-DRA (major histocompatibility complex, class II, DR alpha)
- MARCKSL1 (MARCKS like 1)
- RACK1 (receptor for activated C kinase 1)
- TMSB4X (thymosin beta 4 X-linked)

Set: Tonsil-L2-preGC 2
